# RASAL2

Organism: Homo sapiens
Source: miEAA, NPInter mature

microRNAs (19):
hsa-miR-125b-5p, hsa-miR-126-3p, hsa-miR-1265, hsa-miR-1302, hsa-miR-138-2-3p, hsa-miR-16-1-3p, hsa-miR-181a-2-3p, hsa-miR-21-3p, hsa-miR-26a-2-3p, hsa-miR-367-3p, hsa-miR-4298, hsa-miR-432-3p, hsa-miR-490-3p, hsa-miR-508-3p, hsa-miR-575, hsa-miR-590-3p, hsa-miR-618, hsa-miR-622, hsa-miR-711
